amyotrophic lateral sclerosis type 28
Rattus norvegicus, Rat Genome Database disease ontology annotations

An amyotrophic lateral sclerosis that is characterized by adult onset of slowly progressive limb muscle weakness and atrophy resulting in gait difficulties, loss of ambulation, and distal upper limb weakness and that has material basis in a heterozygous trinucleotide repeat expansion (CGG) in the 5-prime untranslated region of the LRP12 gene on chromosome 8q22.

Identifier: DOID:0081382
Synonyms: ALS28; amyotrophic lateral sclerosis 28
Parent terms: is a autosomal dominant disease; is a amyotrophic lateral sclerosis
Evidence codes: ISO sequence orthology

Genes annotated directly (1):
- Lrp12 (LDL receptor related protein 12): ISO from OMIM; ISO from ClinVar PMID:25741868
